# reh

Organism: Homo sapiens
Source: Harmonizome dataset GeneRIF Biological Term Annotations
Set type: biological term
Association: gene-biological term associations from literature-supported statements describing functions of genes
Measurement: association by literature curation

Genes (10):
BCL2, C3, CXCL12, EIF2AK2, IGF1R, INSR, PPARG, PPP2R5A, RUNX3, TP53
